Pecten maximus: curated Gene Ontology annotations
Source: UniProt-GOA
Evidence codes: ISS sequence or structural similarity

mitochondrial inner membrane (cellular component, GO:0005743)
- COI (Cytochrome c oxidase subunit 1): located in, ISS

alpha-amylase activity (molecular function, GO:0004556)
- P91778 (Alpha-amylase): enables, ISS

cytochrome-c oxidase activity (molecular function, GO:0004129)
- COI: enables, ISS
